Organism: Mus musculus
Source: miEAA, NPInter mature

microRNAs (6):
mmu-miR-465b-3p, mmu-miR-465a-3p, mmu-miR-106a-5p, mmu-miR-106b-3p, mmu-miR-465c-3p, mmu-miR-17-3p

microRNA set: Foxk1
